Organism: Pseudomonas aeruginosa PAO1
Source: Gene Ontology annotations
Aspect: molecular function
Evidence codes: IEA electronic annotation

Genes annotated directly (1):
- PA5127 (rRNA methylase): enables, IEA

GO term: tRNA (cytidine(34)-2'-O-ribose)-methyltransferase activity
Catalysis of the reaction: cytidine(34) in tRNA + S-adenosyl-L-methionine = 2'-O-methylcytidine(34) in tRNA + H+ + S-adenosyl-L-homocysteine.
Identifier: GO:0141098
Synonyms: tRNA (cytidine 34-2'-O)-methyltransferase activity; tRNA (cytidine(34)-2'-O)-methyltransferase activity
Parent terms: is a tRNA (cytidine) methyltransferase activity
